Organism: Arabidopsis thaliana
Source: UniBind robust binding sites (part 1 of 3)
Method: ChIP-seq peaks with a well-placed motif match, within 1000 bases of a transcription start site

Genes with a site, most supported first (6463):
NGA3, PPa1, AT1G03997, LHY, PDH-E1 ALPHA, KCS1, AT1G01130, CIPK9, AT1G01150, GIF2, AT1G04007, AT1G01225, AT1G01240, AT1G01270, CYP703A2, AT1G01305, AT1G01310, HTR12, UGT72B3, TBL25, AT1G01453, PIPK11, ACS2, AT1G01490, BPS1,
MPK11, AT1G01715, ATAF1, AT1G04043, PLIM2b, AT1G04063, AT1G01800, AT1G01830, AT1G01880, AT1G01890, SBTI1.1, AT1G01930, AT1G01940, ARK2, EDA10, AT1G01970, AT1G02080, RA-5, AT1G04087, CER1, NAC003, NAC005, AT1G02380, AT1G02405, AT1G02410,
AT1G02420, NIMIN1, TPK4, AT1G02590, AT1G02600, AT1G02660, AT1G02670, CSLD5, AT1G02740, AT1G02750, CEL2, NLA, AT1G02890, AT1G02965, WEE1, AT1G03020, AT1G03030, NET1D, MCCA, AT1G03106, TRM82, PSAD-2, AT1G03140, AT1G03150, AT1G03230,
ATDUF1, DBE1, LSM2, AT1G03340, AT1G03365, 2A6, AHP5, NET3A, LIN2, NAC006, AT1G03590, PSB27, AT1G03620, POR C, THM1, AT1G03687, AT1G03710, AT1G03730, AT1G03743, AT1G03746, SWI2, AT1G04213, TPX2, AT1G03830, FLA9,
AT1G03920, AT1G03935, AT1G04217, AT1G04223, GBF4, AT1G04233, PCS2, AT1G04040, AT1G04237, TPR2, AT1G04243, AT1G04140, YUC9, TPR3, AT1G04200, AT1G04210, SHY2, RPS15, AT1G04360, ERF14, c-NAD-MDH1, AT1G04420, AT1G04430, CKL13, U5.6,
AT1G04267, AT1G04470, AT1G04480, TPR4, AT1G04540, AT1G04590, XIA, MEE4, EMB1687, LIP2, AT1G04283, AT1G04650, CTF18, AT1G04287, VAMP721, VAMP726, AT1G04770, AT1G04780, AT1G04840, AT1G04960, AT1G04970, AT1G04985, AT1G05020, AT1G05070, AT1G05080,
MAPKKK18, AT1G05120, AT1G05150, GLR3.4, HDG2, AT1G04357, AT1G04367, ZIP5, AT1G05340, AT1G05350, KMS2, AT1G05370, AT1G05430, NTMC2T2.1, AT1G05520, UGT75B1, AT1G04397, CHX23, HEXO2, URH2, AT1G05640, UGT74E2, AT1G04407, AT1G05740, PDE247,
ATX2, AT1G05840, AT1G05870, NTH2, CAT9, AT1G05970, AT1G05980, AT1G05990, STO, AT1G06045, EMB1444, ORA59, AT1G06270, LBD2, ACX3, ACX6, AT1G06420, AT1G04467, ACD32.1, AT1G06470, AT1G06480, AT1G04477, AT1G06510, AT1G06515, PDS1,
AT1G04487, AT1G06650, PSBP-1, AT1G04493, AT1G06700, GAUT6, PLA-I{gamma}1, AT1G06840, AT1G06990, AT1G07030, AT1G07040, AT1G07050, AT1G07200, AT1G04567, AT1G07220, UGT71C4, AT1G04573, AT1G07330, MAC5A, PCNA1, AT1G07440, AT1G07480, AT1G07485, AT1G07500, ftsh10,
AT1G07520, SCL14, TRFL2, AT1G04597, APK1A, AT1G04603, AT1G07590, MT1A, AT1G04607, PLL5, ECA4, AT1G07700, AT1G07702, AT1G07705, AT1G04623, AT1G07728, AT1G07820, AT1G07830, AT1G07885, APX1, AT1G07901, AT1G07902, GATA11, AT1G08035, LIG1,
AXS2, AT1G08220, AT1G08270, AT1G08280, TGA9, AT1G04653, AT1G08340, DCP1, PSAO, AT1G08390, YAB2, MGP2, PRA1.E, emb2411, AT1G08845, BON3, AT1G08900, AT1G08910, AT1G08940, AT1G08950, CAX11, NF-YC9, PGSIP5, AT1G09157, AT1G09195,
AT1G09200, CRT1b, NAS3, AT1G04687, AT1G04693, AT1G09245, AT1G09250, AT1G09260, IMPA-4, AT1G09310, AT1G09320, GolS3, AT1G04697, AT1G09390, AT1G09460, AT1G09470, AT1G09480, AT1G09575, AT1G09620, AT1G09625, AT1G09660, AT1G09750, iPGAM1, U2.11, AT1G09800,
ECT11, POLD4, AT1G04753, AT1G09980, AT1G10090, AT1G04763, AT1G10100, AT1G10110, AT1G04773, AT1G10120, ECA3, AT1G10150, WLIM1, MPK1, AT1G10225, SK18, AT1G10280, AT1G10390, AT1G10395, PP2A-2, AT1G10440, SNL6, ARR4, CPISCA, emb2004,
NAT8, PUB18, OTS2, AT1G10580, AT1G10585, AT1G04813, AT1G10657, AT1G10660, AT1G10682, AT1G04817, AT1G10747, SEX1, AT1G04823, TIF3H1, AT1G10850, AT1G10865, AGD4, LOV1, SNRK2.4, TMN1, AT1G10980, AT1G11040, AT1G11050, AT1G11160, AT1G11175,
SCAMP2, AT1G11280, AT1G11320, AT1G11330, AT1G11360, AT1G04853, CXXS1, AT1G11630, AT1G11640, RBP45B, AT1G11655, AT1G11660, AT1G04867, AT1G04873, SS3, AT1G11820, AT1G11850, AT1G04917, APA1, AT1G11915, AT1G11960, AT1G11970, AT1G12000, AT1G12030, AT1G12120,
AT1G12211, RPS5, AT1G12230, AT1G12290, MIR472, ACR8, AT1G12500, LPLAT1, AT1G12650, PEPKR2, RPF1, CYP87A2, AT1G12800, AT1G12845, SCRM2, RSH2, AT1G12960, PIRL3, AT1G13000, AT1G13010, EIF4B2, CYP71B2, CYP71B28, CYP71B7, GLE1,
CYP86C3, DIS1, AT1G04997, AT1G13360, AT1G13380, AT1G13390, ST4B, GT-1, AT1G13460, AT1G13470, AT1G13570, AT1G13610, AT1G13650, AT1G13720, AFP2, FAC19, AT1G13810, DRL1, AT1G13880, AT1G13940, WRKY4, AT1G13970, AT1G13990, VIK, FUT8,
U2.14, AT1G14160, AT1G14260, AT1G14315, SAC52, AT1G14345, UBC1, AT1G05093, AT1G14460, MIOX1, PER4, AT1G14600, AT1G14650, AT1G05113, NHX8, AT1G14680, HB32, MAP65-7, AT1G14710, AT1G14820, AT1G14960, IAA34, AT1G15060, LPP2, RHA2A,
PSS1, AT1G15165, AT1G15170, AT1G15270, AT1G15280, AT1G15290, MBD10, AT1G15370, AT1G15400, AT1G15420, AT1G15430, PWP2, AT1G15450, IAA5, AT1G15590, AT1G15600, AT1G15650, CENP-C, AT1G05177, AT1G05183, AT1G05197, TPL, AT1G15800, AT1G15810, AT1G05207,
LHCB6, AT1G15825, AT1G15830, GOS11, AT1G15885, AT1G15890, CCR1, AT1G15970, PnsB1, CNGC7, AT1G16000, MGT2, AT1G16020, ADAP, WAKL2, WAKL4, AT1G16210, AT1G16220, AT1G16260, AT1G16270, AT1G16290, GAPCP-2, AT1G16360, OCT6, AT1G05233,
AT1G16515, AT1G16520, ASL9, AT1G16570, REV7, AT1G05247, AT1G16635, AT1G16640, AT1G16670, AT1G05253, HCF173, AT1G05257, UP6, AT1G16740, U2.1, AT1G16820, AT1G16825, AT1G16840, AT1G05277, RABA1b, AT1G16930, SHA, AT1G05283, SPS2, AT1G17090,
AT1G05297, ICR1, AT1G17230, AlaAT1, AT1G17430, EER4, AT1G17450, ELF4-L4, AT1G17520, TIM23-1, AT1G17620, ATB BETA, VPS46.1, CSTF77, AT1G05353, EGY3, GER2, AT1G17940, AT1G17960, AT1G17970, PAPS1, AT1G05373, AT1G05377, AT1G18070, AT1G05387,
AT1G18210, PUP9, ATLP-1, NUDT4, EPR1, AT1G18340, HIK, AT1G18390, BEE1, SLP2, AT1G18550, AT1G18560, MYB51, GAUT11, PSP, IBS1, AT1G18680, XXT4, AT1G18720, AT1G18740, AT1G18810, AT1G18820, AT1G05443, IQD30, ICS2,
CDPK1, GLP4, AT1G19000, AT1G19020, AT1G19025, ARR7, AT1G05473, JAZ1, AT1G19210, ARF19, AT1G05483, AT1G05487, AT1G19230, AT1G19310, AT1G19340, AT1G19370, MIR169h, AT1G19430, KCS4, AT1G19460, AT1G19485, AT1G19490, AT1G19650, AT1G19660, BEL10,
ATTRX4, AT1G19740, PUP14, AT1G19835, AT1G19860, AVA-P2, HVA22H, AT1G19960, AT1G19970, AT1G19980, AT1G20030, AT1G05527, AT1G20070, ROP2, EXPA11, AT1G20370, AT1G20380, AT1G20460, AT1G20490, AT1G20500, CAT3, AT1G20690, AT1G05563, AT1G20691, HMGB2,
HMGB3, AT1G20816, AT1G20823, AT1G05607, TMT1, AT1G20890, SPL14, AT1G21010, AT1G21070, AT1G21080, IGMT3, IGMT2, MIR5999, AT1G05633, IGMT4, AT1G21150, AT1G05647, GLTP2, AT1G05663, AT1G05667, U6atac2, emb2170, AT1G21395, AT1G21400, AT1G21420,
YUC11, SWEET1, AT1G21500, AT1G21580, NADK2, AT1G21695, AT1G21730, PDIL1-1, AT1G21835, AT1G05693, AT1G05697, AT1G22040, TGA3, AT1G22110, AT1G05733, AT1G22250, GRF10, MBD8, AT1G22320, UGT85A2, UGT85A1, AT1G22403, AT1G22430, COX6B, AT1G22470,
AT1G22520, AT1G22540, AT1G22550, AT1G22570, ATSAC1, AT1G22630, MYB3, SUC2, AT1G22750, GI, AT1G22810, AT1G22830, AT1G05773, CYTC-1, CRF7, HIPP22, AT1G23000, FRO3, PIN7, AT1G23205, AT1G23220, AT1G23330, CSLA03, PERK12, SRO2,
AT1G23890, GAMMA-ADAPTIN 1, AT1G23960, AT1G05843, AT1G05847, AT1G23980, AT1G23995, AT1G24000, AT1G24010, AT1G24147, FH4, AT1G24160, IAR4, AT1G24350, AT1G24360, AT1G24440, AT1G24575, AT1G24577, AT1G24600, AT1G24650, MAP70-2, AT1G05937, AT1G25230, AT1G25275, TLP10,
CES, AT1G25375, NDT2, AT1G25390, AT1G25400, AT1G25422, CLE43, AT1G05963, AT1G25550, TEM1, AT1G25570, SOG1, AT1G25682, PERK10, AT1G26190, Cpn60beta4, SNOR95, AT1G26270, SP1L1, AT1G26558, AT1G26620, AT1G26640, AT1G26650, AT1G06013, AT1G26730,
AT1G26761, AT1G26762, AT1G26790, AT1G26795, AT1G26920, AT1G26930, AT1G27020, AT1G27050, AT1G27070, NRT1.6, AT1G27120, AT1G27190, AT1G27330, AT1G27350, NPGR1, KLCR3, AT1G06093, AT1G06097, IRX9-L, AT1G27640, ATU2AF35A, TAF4B, SAT32, ACA1, MAP65-8,
AT1G27930, ECT9, NTF2B, DPL1, ABCB14, BBX13, AT1G28060, AT1G06117, AT1G06123, AT1G28100, SCPL45, AT1G28120, GH3.17, AT1G28135, AT1G28140, FIP1, AT1G28240, AT1G28310, DYL1, LCR31, AT1G28375, AT1G28390, AT1G28395, AT1G28410, HB-1,
SYP61, AT1G28530, AT1G28540, SRD2, AT1G28580, AT1G28600, AT1G06173, AT1G06177, AT1G28810, AT1G28815, AT1G06217, AT1G29120, ATS9, AT1G29160, AT1G29240, AT1G29270, PUB17, COR314-TM2, COR413IM1, ML5, AT1G29430, AT1G29435, SAUR63, AT1G29470, SAUR68,
AT1G29530, AT1G29540, AT1G29640, CAD1, AT1G29700, AT1G29710, AT1G29785, AT1G29790, AT1G29810, AT1G29820, AT1G29840, AT1G29850, CAB2, CAB1, MNS3, nMAT1, PDH-E1 BETA, AT1G30130, AT1G30190, AT1G30200, CIPK23, AT1G06313, AT1G06323, ARF6, PSAK,
ABCC1, ABCC12, PHV, NF-YA7, AAE14, AT1G30590, AT1G30600, EMB2279, AT1G30800, AT1G06403, AT1G31040, AT1G31130, AT1G31150, AT1G06413, AK-HSDH I, AT1G31240, AT1G31243, AT1G31300, AT1G31310, PSAF, MIR404, RECQL2, AT1G31450, AT1G31550, ROPGEF14,
AT1G31710, AT1G31760, ABCG14, AT1G31772, AT1G31780, ACBP6, FRL2, PUT1, AT1G31940, PRK, LrgB, AT1G32090, AT1G32120, AT1G32127, AT1G06527, RCD1, KAN2, AT1G06537, AT1G32360, TOM2A, ABCI7, AT1G06607, AT1G06617, AT1G32780, GBSS1,
AT1G33170, AT1G33230, AT1G33250, MOS2, AT1G33530, AT1G33590, AT1G33610, MES14, AT1G34060, AT1G34220, EPF2, AT1G34360, AT1G06753, STOP1, AT1G34418, AT1G34470, EMB2756, GRF11, AT1G34770, PHI-1, AT1G35150, GF14 PHI, AT1G35210, FBH1, AT1G35510,
AT1G06937, SHM7, AT1G36380, AT1G36622, AT1G36980, NIA2, GAPB, LCV2, FBP, MIR5024, CYCA1;1, CH1, NPQ4, AT1G44608, AT1G45000, AT1G45010, AT1G07293, AT1G45160, AT1G45163, AT1G45165, AT1G45170, AT1G45180, AT1G45231, AT1G45332, AT1G45403,
AT1G07323, GAMMA CA2, AT1G47265, AT1G47330, AT1G47380, AT1G47480, RBP47C, AT1G47497, RBP47C', 5PTASE11, AT1G07383, DYW1, AT1G47655, ATE2F2, AT1G07467, AT1G07477, ECT7, AT1G48120, PER1, NPSN12, DGAT3, AT1G48330, AT1G48355, AT1G48360, AT1G07493,
AT1G48590, PMEAMT, HON5, AMSH1, AT1G48830, AT1G48840, AT1G48870, AT1G07507, TBL7, AT1G48900, ENODL6, AT1G48950, AT1G07527, AT1G49010, BBX17, AT1G49170, AT1G49230, TOM6, AT1G49490, AT1G49500, AT1G49560, AT1G49590, RBP47A, AT1G07573, CXE5,
AT1G49700, FUT12, AT1G49730, AT1G49740, AT1G49790, CLPR1, AT1G49975, AT1G07603, AT1G50000, TUA2, AT1G50040, AT1G50140, AT1G50160, SIRB, TAF15, VIIIA, AT1G50470, THFS, HIT1, AT1G50510, AT1G07653, AT1G50570, AT1G50590, SCL5, AT1G07657,
AUG4, AT1G50740, AT1G07693, AT1G50890, GDC1, HTA10, bHLH115, AT1G51090, AT1G51130, ABCG12, Y14, AT1G51540, AT1G51550, AT1G51560, AT1G51610, MSR2, B ALPHA, UBP6, AT1G51720, AT1G51910, AT1G51930, LYK3, AT1G07773, IAA18, AT1G51980,
MBP2, AR791, AT1G52190, AT1G52220, PSAH2, AT1G52245, RABG3d, AT1G07803, ABA2, AT1G52343, AT1G52347, AT1G52430, AT1G52510, FRS6, AT1G52565, AT1G52640, AT1G52650, AT1G52700, AT1G52710, AT1G52720, AT1G52780, AT1G52790, AT1G52800, AT1G52825, CDT1,
AT1G52857, NAM, AT1G52905, AT1G53030, AT1G53035, AT1G53040, AT1G07873, AT1G53180, AT1G53210, AT1G53220, TCP3, TTL1, TLP7, AT1G07877, AT1G53400, AT1G53460, MSL4, MAP3KA, GLY3, NTMC2T6.1, AT1G07917, SRF6, GLIP5, AT1G53945, MVP1,
AT1G54050, ASIL1, CID3, AT1G07947, BRX-LIKE3, AT1G54217, ICDH, AT1G54385, AT1G54410, AT1G54420, NEK1, AT1G54520, AT1G54530, TLP18.3, NF-YC3, AXR4, AT1G55000, AT1G55152, AT1G55160, AT1G08037, PLDEPSILON, PRA7, AT1G55200, HUB2, AT1G55265,
TAF7, SCL33, AT1G55340, ZKT, CPN60B, ECT4, BCDH BETA1, TBP2, AT1G55525, CLC-F, AT1G55625, AT1G55630, PRA1.G1, PSAG, AT1G55673, SIP1, AT1G55770, AT1G55805, UKL3, AT1G55840, ZIP11, AT1G55917, AT1G08087, NAC1, AT1G56060,
AT1G56080, AT1G56085, AT1G56140, AT1G56165, NF-YC2, AT1G56230, AT1G08093, AT1G08097, AT1G08107, AT1G08113, AT1G08117, AT1G08123, AT1G56233, SAR1B, AT1G56345, AT1G56350, AT1G56500, SVB, GolS2, AT1G56660, AT1G56670, AT1G08143, AT1G56720, AT1G57540, AT1G57610,
AT1G57613, Cand1, VIM1, AT1G57850, AT1G57980, PUP18, ATP-PRT1, TCP8, AT1G58110, AT1G58220, ZW9, HEMA1, ZW18, AT1G58400, AT1G58460, RXW8, AT1G58590, CW7, AT1G59570, MPK2, CW14, E1 ALPHA, ARL2, AT1G60000, AGL49,
PUB19, AT1G60200, AT1G60340, PANK1, AT1G60525, AT1G60545, AT1G60560, AT1G60570, MIR5022, MIR4227, HAP13, NIK3, AT1G60970, SCRL5, SCRL7, AT1G61100, AT1G61170, AT1G61200, DWA3, AT1G08363, AT1G61240, U12, AT1G61280, FBS1, SD1-29,
AT1G61440, AT1G61450, LHCA3, AT1G61540, TIM13, AT1G61575, AT1G61640, AT1G61667, AT1G61670, GPT2, AT1G61970, AT1G61990, AT1G62050, AT1G62150, AT1G62160, APR2, PTR6, AT1G62310, AT1G62330, AT1G62420, CDS1, LRX2, AT1G08543, AT1G62590, AT1G62600,
KAS III, AT1G62660, AT1G62680, AT1G08563, AT1G62790, AT1G08573, CuAO1, ACS10, AT1G62970, AT1G63080, PP2-A11, AT1G63130, AT1G08603, AT1G63290, AT1G63340, AT1G63390, AT1G63400, AT1G63660, TRM12, CYP86A7, AT1G63720, AT1G63750, UBC5, AT1G63810, AT1G63820,
AT1G63830, AT1G63840, AT1G63850, AT1G63880, DAL1, AT1G64050, DAA1, AT1G64120, AT1G64130, AT1G08653, AT1G64140, CHX16, AT1G64180, AT1G08667, NPR1, AT1G64330, AT1G08673, AT1G64450, AT1G64455, AT1G64460, AT1G64490, AT1G64500, AT1G64530, AT1G64618, AT1G64620,
AT1G64625, AT1G64650, AT1G64760, PnsB2, AT1G64850, SIGA, CYP89A2, CDI, AT1G65010, Hrd1B, CBSX6, FAS1, LETM2, AT1G65541, AT1G65720, AT1G65830, PAO4, AT1G65900, cICDH, MIR5014a, GAD2, TPX1, AT1G66110, AT1G66130, ZFP4,
CMPG1, AT1G66190, GSR2, MYB20, AT1G66250, RGL1, AT1G66500, AT1G66510, AT1G66810, AT1G66820, AT1G66900, SVL2, ABA4, AT1G67105, SWEETIE, AT1G08907, MIR414, AT1G08923, AT1G67310, AT1G67410, AT1G67420, AT1G67460, AT1G67470, AT1G67480, REV3,
AT1G67540, URE, LOX6, AT1G67570, AT1G67680, AT1G67690, AT1G67700, PSBY, AT1G67800, SUFE2, AT1G67850, AT1G67900, AT1G67910, AT1G67920, AT1G67930, ABCI17, AT1G08963, AT1G67950, POD1, FKF1, MAP70-1, ANN5, IAR1, IDD14, AT1G08967,
AT1G68160, AT1G68185, BBX27, AT1G08973, AT1G68300, AE7, MYB62, AT1G68400, AT1G68410, AT1G68440, AT1G68500, LBD42, PSRP3/1, AT1G68600, AT1G68620, AT1G68650, AT1G68670, TADA, IDA, AT1G68780, AT1G09023, AT1G68935, MGP3, AT1G69000, BIM2,
AT1G69030, AT1G69050, AP1, AT1G69170, SIK1, SP1L2, AT1G69250, AT1G69252, RPK1, CLE10, CM3, ELF5A-3, AT1G69420, AT1G69430, AT1G09057, AT1G69450, AT1G69480, AT1G69523, AT1G69570, ZFHD1, SBH1, TCP15, AMY3, AT1G69840, AT1G69910,
GSTU12, AT1G70000, AT1G70209, CYCD1;1, UPL2, AT1G70350, AT1G70360, BCA4, AT1G09183, AT1G70430, AT1G70480, AT1G09187, AT1G70505, AOAT2, TIFY7, AT1G70740, AT1G70790, AT1G70820, MLP28, CLE17, AT1G70900, DEP, AT1G70949, AT1G70950, AT1G70990,
MIR858a, MYBL2, LPR2, AT1G71080, AT1G71090, AT1G71140, AT1G71210, EBS1, GDPD4, AT1G71350, U5.12, AT1G71360, AT1G71370, AT1G09247, AT1G71420, AT1G71430, AT1G71520, AT1G71695, CK1, AT1G71730, AT1G71740, PAB5, AT1G71828, SERK1, AT1G71850,
PTP1, AT1G71900, VND7, AT1G71940, AT1G71980, AT1G72020, AT1G72030, AT1G09297, AT1G72070, AT1G72130, AT1G72140, AT1G72190, AT1G72200, AT1G72210, AT1G72240, AT1G72250, PUM23, ALAAT2, AT1G72420, EDA25, AT1G09307, AT1G72480, AT1G72500, LOX4, AT1G72570,
GER1, AT1G72620, ELF4-L2, AT1G09337, AT1G72700, AT1G72740, TIM23-2, AT1G72755, AT1G72800, AT1G72820, AT1G72852, AT1G72855, AT1G72890, AT1G09343, AT1G72920, AT1G09353, AT1G72940, HTH, PEPR1, AT1G73210, AT1G73230, AT1G09377, AT1G73350, SUS6, AT1G73380,
AT1G09383, AT1G73440, AT1G73480, AT1G73550, AT1G09393, AT1G73580, AT1G73600, AT1G73630, AT1G73655, ALPHA DOX2, MIR159a, CDKD1;1, AT1G73740, AT1G73760, AT1G73770, BBX16, AT1G73885, AT1G73920, AT1G73940, AT1G74010, SS2, AT1G74070, AT1G74150, AT1G09433, AT1G74300,
HSP101, AT1G74320, AT1G74330, AT1G74370, XXT5, AT1G09467, AT1G74453, AT1G74456, AT1G74470, AT1G74510, AT1G09497, MIF1, AT1G74680, AT1G09513, AT1G74730, AT1G74800, AT1G74830, AT1G74840, AT1G74875, ARR15, OTP43, AT1G74910, AT1G74929, TIFY10B, FAB1,
ARC3, LPAT4, JAC1, CYP721A1, AT1G75140, AT1G09537, AT1G75170, AT1G09543, AT1G75180, AT1G75190, AT1G75200, AT1G75210, DHAR2, AT1G75280, AUL1, AT1G75360, BLH11, UBC16, AT1G09557, CKX5, AT1G75490, AT1G09563, AT1G09567, AT1G09573, LQY1,
HVA22G, AT1G75730, AT1G75770, AT1G09583, ARAC5, AT1G75860, AT1G75870, AT1G76010, AT1G76020, VAB1, AT1G09607, MIR394b, ECH2, sks5, AT1G76200, DWA2, CYCB2;4, FRS4, AT1G09617, AT1G76350, AT1G09623, AT1G76360, AT1G76380, PUB43, AT1G76400,
AT1G76405, ATL8, AT1G76440, AT1G76450, AT1G76460, AT1G76465, HMG1, AT1G76510, CP12-3, AT1G76570, AT1G09633, AT1G76590, AT1G76660, OPR1, AT1G76810, AT1G76820, AT1G76880, AT1G09693, AT1G76940, AT1G09697, ACR3, SKP2B, AT1G77030, AT1G77060, AT1G77250,
AT1G77280, AT1G77340, AT1G77350, APPR6, AT1G77370, BGAL16, AT1G77420, AT1G77500, AT1G09737, AT1G77620, LYM3, AT1G77660, AT1G77670, AT1G77680, AT1G09747, AT1G77700, AT1G09753, AT1G77800, AT1G77855, AT1G09763, AT1G77880, AT1G77890, AT1G77960, AT1G78010, AT1G09773,
AT1G78040, AT1G78060, TPR12, AT1G78140, AT1G78150, AT1G78172, AT1G78190, AT1G78200, AT1G78210, TSD2, SNRK2-8, GSTU19, RIP4, AT1G09813, AT1G78470, CYP708A3, NADK3, LZF1, MSL6, GGH3, AT1G78790, LSH7, AT1G78850, AT1G78865, UBC35,
AT1G78895, VHA-A, AT1G78995, PSBR, AT1G79060, AT1G79080, BRG2, AT1G09847, AT1G09853, AT1G79120, AT1G79150, AT1G79160, AT1G79190, NUA, AT1G79290, AT1G79300, MC7, RGLG4, AT1G79420, ALDH5F1, ALIS5, AT1G79485, AT1G09867, AT1G09873, AT1G09877,
AT1G09883, AT1G79520, AT1G79529, GAPCP-1, AT1G09887, AT1G79540, PGK, FTSH12, AT1G79570, SYP52, NHX6, AT1G79640, AT1G09897, RAD23B, AT1G79660, AT1G09903, RFO1, AT1G09913, AT1G79720, GC5, BAC2, AT1G79910, AT1G09937, OFP14, AT1G80040,
APT2, AT1G80060, SUS2, TMM, CBSX4, PP2-B11, AT1G80120, AT1G80290, AT1G80325, GA3OX2, ERH3, AT1G80380, PTAC17, AT1G80500, AT1G80525, AT1G80530, AT1G80550, AT1G80555, IMD2, AT1G80570, RAE1, SAR3, AT1G80745, WRKY40, AT1G80850,
PLMT, AT1G80865, AT1G80870, AT1G09993, AT1G80880, AT1G80890, MGT1, AT1G80910, AT1G80950, AT1G80960, AT1G09997, AT1G80970, PDE345, RHA2B, IAA32, AT2G01260, AT2G01300, AT2G01310, At17.1, AT2G01400, AT2G01410, AT2G01440, MLP328, MLP329, AT2G04005,
AT2G01540, AT2G04015, AT2G01600, AT2G01630, AT2G04065, PDLP6, AT2G01667, AT2G01710, RIE1, AT2G01740, MAP70-3, AT2G01755, RR14, AT2G01810, WOL, AT2G01913, BPC1, SGR5, AT2G02160, PP2-B1, PP2-B10, AT2G02370, AT2G02400, AT2G02410, AT2G02750,
UBC2, APK2B, AT2G04335, SUT2, AT2G02910, U2.10, AT2G04405, AT2G04465, AT2G02960, AT2G02970, OTP85, RNS1, AT2G03020, AT2G03040, SPP, AT2G03280, AT2G03290, AT2G03310, AT2G03320, AT2G03470, QUL2, UPS2, SPR1, AT2G04545, AT2G03690,
AT2G03700, AT2G04555, SEP4, MRH6, AT2G04565, AT2G03750, AT2G03810, AT2G04080, AT2G04725, AT2G04230, AT2G04235, RNEE/G, AT2G04280, AT2G04360, IBR5, LHCB2.2, LHCB2.1, AT2G05160, AT2G05310, AT2G05320, AT2G05518, PGR5, AT2G05752, AT2G05755, AT2G05760,
AT2G06025, ELF4-L3, PSBX, VPS2.1, AT2G07000, AT2G05075, AT2G07170, AT2G07180, AT2G09970, AT2G11035, AT2G11205, MGDC, AT2G11890, AT2G11910, AT2G12400, AT2G12461, NUB1, AT2G05875, AT2G13275, AGT, SERK4, DRP3B, ALDH6B2, PIP, AT2G14878,
AGP9, AT2G15020, KCS8, AT2G06365, AT2G15240, AT2G15292, UGT73B5, AT2G15630, AT2G15695, AT2G15950, AT2G15960, COR413-PM1, AT2G15980, PDV2, AT2G16230, AT2G16240, AT2G16245, AT2G16250, AT2G06595, KCS9, THY-1, AT2G16380, BLH7, AT2G06625, PAP10,
AT2G06635, ADC1, MIR5013, AT2G16580, ROC3, AT2G16750, AT2G16760, PIP2;8, AT2G16900, AT2G17020, AT2G17030, NAC036, Kin3, AT2G17240, CPK6, AT2G06905, AT2G06935, AP19, EMB2763, IRE1A, AT2G06975, AT2G17525, AT2G07005, HMGB4, cPT1,
AT2G17660, AT2G17680, STY8, AT2G17710, P4H5, HK1, ERD7, AT2G17845, AT2G17850, AT2G17880, AT2G07015, AT2G17970, AT2G17972, EMB2296, PIN1AT, bZIP2, AT2G18196, PPa2, AT2G18240, AT2G18310, AT2G18320, HB24, GUT15, AT2G18490, AT2G18630,
MEE16, AT2G18670, DGK3, AT2G18840, AT2G18938, AT2G18940, HPT1, HA1, TXND9, AT2G19090, AT2G19120, SLP3, AT2G19180, AT2G19270, AT2G19280, AT2G19310, AT2G07175, AT2G19340, AT2G19350, TAG1, NAP1;2, CDA1, TET2, PRMT1A, AT2G19680,
PRF1, AT2G19780, HXK2, AT2G19920, AT2G19930, AT2G19940, AT2G20050, AT2G20080, LCV1, RPT2b, PIL5, TRM17, AT2G20250, PSAE-2, RIN13, AT2G20350, AT2G20410, AT2G20670, EXPB1, AT2G20830, AT2G20835, DGK5, AT2G20920, GRP2B, AT2G21130,
XCT, AT2G21185, AT2G21300, FBA1, AT2G21340, XK-1, AT2G07425, AT2G21510, AT2G21520, AT2G21530, AT2G07445, AT2G21780, AT2G21860, RAB7A, AT2G22080, CSI1, PLAT2, AT2G22180, AT2G07525, AT2G07535, AT2G22370, AT2G22380, AT2G22425, AT2G22426, HB6,
AGP2, GEM, PFK5, MIR779, AT2G22530, NAI1, AT2G22790, ACS4, GRF1, AT2G07850, SCPL12, AT2G22960, SCPL11, SNG1, AT2G07865, AT2G07870, AT2G23067, AGP17, PUB4, AT2G23142, CYP96A1, MYB70, ATRER1C1, MIR5016, AT2G23321,
AT2G07900, AT2G23370, CLF, ICK1, ACL, MES3, YCF37, AT2G23672, AT2G23700, LYK4, AT2G23780, TET8, CNGC6, AT2G23985, AT2G24040, ASG1, CYP71B6, AT2G07975, AT2G07985, AT2G24230, ALDH11A3, AT2G24370, AT2G24380, AT2G24390, AT2G24410,
AT2G24420, RPA2, MIR5019, FZF, AFR, AT2G24545, AT2G24560, AT2G24650, AT2G24755, AT2G24780, COL3, ENODL14, CIPK16, MIR156a, RR12, CCP3, AT2G25250, AT2G25270, AT2G25280, AT2G25430, AT2G25450, AT2G25482, EBF1, AT2G25530, MOT1,
AT2G25690, AT2G25770, PAPS2, AT2G25870, ATCTH, AT2G25910, ELF3, GLDP2, AT2G26100, AT2G26110, ftsh4, HSFA2, AT2G26200, PEX10, AT2G26355, AT2G26500, PDE135, PLA2A, AT2G26600, KCS11, AT2G26690, AT2G26692, SEH, emb1187, NPC2

Transcription factor: ARR14 (response regulator 14)
